Organism: Homo sapiens
Source: Enrichr library Rare Diseases GeneRIF Gene Lists
Set type: genes associated with a disease
Resource: https://www.ncbi.nlm.nih.gov/gene/about-generif

Genes (14):
ACTA2, FBN1, GATA4, GATA5, KCNJ2, MGP, NODAL, NOTCH1, NPPB, PTPN11, RIT1, SMAD4, TBX5, TNNI3

Gene set: Pulmonary valves agenesis
